Organism: Mus musculus
Source: miEAA, miRTarBase mature

microRNAs (8):
mmu-miR-384-5p mmu-miR-30d-5p mmu-miR-30b-5p mmu-miR-30c-5p mmu-miR-129-5p mmu-miR-30a-5p mmu-miR-760-5p mmu-miR-30e-5p

microRNA set: Hoxb3
